Therapeutic Target Database, literature-reported target

Drugs by highest clinical status
Investigative: UCPH-101 (inhibitor); [3H]ETB-TBOA (modulator); DL-TBOA (inhibitor); SYM2081 (modulator); D-aspartic acid (modulator)

Function: Sodium-dependent, high-affinity amino acid transporter that mediates the uptake of L-glutamate and also L-aspartate and D-aspartate. Functions as a symporter that transports one amino acid molecule together with two or three Na(+) ions and one proton, in parallel with the counter-transport of one K(+) ion. Mediates Cl(-) flux that is not coupled to amino acid transport; this avoids the accumulation of negative charges due to aspartate and Na(+) symport. Plays a redundant role in the rapid removal of released glutamate from the synaptic cleft, which is essential for terminating the postsynaptic action of glutamate (By similarity).
Synonyms: Solute carrier family 1 member 3; Sodium-dependent glutamate/aspartate transporter 1; GLAST-1; EAAT1
Gene: SLC1A3
Target: Excitatory amino acid transporter 1 (SLC1A3)
